GO term: stereocilium bundle
Species: Mus musculus
Database: Gene Ontology annotations
Description: A bundle of cross-linked stereocilia, arranged around a kinocilium on the apical surface of a sensory hair cell (e.g. a neuromast, auditory or vestibular hair cell). Stereocilium bundles act as mechanosensory organelles by responding to fluid motion or fluid pressure changes.
Identifier: GO:0032421
Synonyms: stereocilia bundle
Parent terms: is a cluster of actin-based cell projections
Child terms with annotated genes: stereocilia coupling link (10); stereocilium (73); kinocilium (13)
Aspect: cellular component
Evidence codes: IDA direct assay; IEA electronic annotation; ISO sequence orthology

Genes annotated directly (17):
- Clic5 (chloride intracellular channel 5): located in, ISO
- Clrn2 (clarin 2): located in, IDA (part of auditory hair cell; part of cochlea) PMID:31448880
- Dock4 (dedicator of cytokinesis 4): located in, IDA PMID:16464467
- Eps8 (EGFR pathway substrate 8): located in, IDA PMID:23918390
- Eps8l2 (EPS8-like 2): located in, IDA PMID:23918390
- Espn (espin): located in, IDA (part of cochlear inner hair cell) PMID:20016102
- Ido1 (indoleamine 2,3-dioxygenase 1): located in, IDA (part of epithelial cell) PMID:19741271
- Lhfpl5 (lipoma HMGIC fusion partner-like 5): located in, IDA (part of cochlear inner hair cell; part of inner ear) PMID:17876667; IDA (part of cochlear outer hair cell; part of inner ear) PMID:17876667
- Myo15a (myosin XVA): located in, IDA (part of cochlear inner hair cell) PMID:20016102
- Myo1c (myosin IC): located in, ISO; IEA
- Nherf2 (NHERF family PDZ scaffold protein 2): located in, IDA (part of cochlear outer hair cell; part of cochlea) PMID:24920589
- Pcdh15 (protocadherin 15): located in, IDA (part of cochlear outer hair cell) PMID:21427143
- Ptprq (protein tyrosine phosphatase receptor type Q): located in, IDA (part of vestibular hair cell) PMID:22357859
- Ripor2 (RHO family interacting cell polarization regulator 2): located in, IEA
- Trpa1 (transient receptor potential cation channel, subfamily A, member 1): located in, IDA PMID:15483558; IDA (part of sensory hair cell; part of inner ear) PMID:15843607
- Ush2a (usherin): located in, IDA (part of cochlear inner hair cell; part of inner ear) PMID:17360538; IDA (part of cochlear outer hair cell; part of inner ear) PMID:17360538
- Whrn (whirlin): located in, IDA (part of cochlear inner hair cell) PMID:20016102

Further genes annotated to more specific terms (68):
Adcy6, Adgrv1, Ankrd24, Anks4b, Atp8b1, Bbs2, Calb1, Calb2, Cdc14a, Cdh23, Ceacam16, Cib2, Clrn1, Coro1a, Dcdc2a, Diaph3, Elmod3, Eps8l1, Espnl, Fchsd2, Fscn2, Grxcr1, Grxcr2, Homer2, Ift20,
Ift88, Kncn, Kptn, Loxhd1, Mcoln3, Minar2, Mkks, Morn4, Mpp1, Myo3a, Myo3b, Myo7a, Myo7b, Nherf1, Ocm, Osbpl2, Pafah1b1, Pdzd7, Piezo1, Piezo2, Pjvk, Pkhd1l1, Pls1, Pls3, Prom1,
Pvalb, Rac1, Rdx, Rhoc, Rsph9, Slc4a7, Strc, Stx4a, Tiam1, Tmc1, Tmc2, Tprn, Triobp, Tspear, Twf2, Ush1c, Vezt, Zswim6
